GO term: melanosome organization
Species: Macaca mulatta
Database: Gene Ontology annotations
Description: A process that is carried out at the cellular level which results in the assembly, arrangement of constituent parts, or disassembly of a melanosome. A melanosome is a tissue-specific, membrane-bounded cytoplasmic organelle within which melanin pigments are synthesized and stored.
Identifier: GO:0032438
Synonyms: melanosome organisation
Parent terms: is a pigment granule organization
Child terms with annotated genes: melanosome assembly (3)
Aspect: biological process
Evidence codes: IBA biological aspect of ancestor; IEA electronic annotation; ISS sequence or structural similarity

Genes annotated directly (10):
- KIF13A (kinesin family member 13A): involved in, IEA
- AP3B1 (adaptor related protein complex 3 subunit beta 1): involved in, IEA; IBA
- APOE (apolipoprotein E): involved in, IEA; ISS
- BLOC1S4 (biogenesis of lysosomal organelles complex 1 subunit 4): involved in, IBA
- BACE2 (beta-secretase 2): involved in, IEA
- GPR143 (G protein-coupled receptor 143): involved in, IBA; IEA
- AP1M1 (adaptor related protein complex 1 subunit mu 1): involved in, IEA
- PIKFYVE (phosphoinositide kinase, FYVE-type zinc finger containing): involved in, IEA; IBA
- PMEL (premelanosome protein): involved in, IBA; IEA
- TYRP1 (tyrosinase related protein 1): involved in, IBA

Further genes annotated to more specific terms (3):
HPS1 HPS4 RAB38
